ferulate metabolic process
Arabidopsis thaliana, Gene Ontology annotations

The chemical reactions and pathways involving ferulate, (2E)-3-(4-hydroxy-3-methoxyphenyl)prop-2-enoate.

Identifier: GO:0033494
Synonyms: ferulate metabolism
Parent terms: is a phenol-containing compound metabolic process; is a monocarboxylic acid metabolic process; is a olefinic compound metabolic process
Aspect: biological process
Evidence codes: IEA electronic annotation; IMP mutant phenotype

Genes annotated directly (3):
- ALP (aleurain-like protease): involved in, IEA
- AT3G45310 (Cysteine proteinases superfamily protein): involved in, IEA
- DCF (HXXXD-type acyl-transferase family protein): acts upstream of or within, IMP PMID:22158675
